Gene list: TG(22:4(7Z,10Z,13Z,16Z)/20:0/20:4(8Z,11Z,14Z,17Z))
Species: Homo sapiens
Database: Harmonizome dataset HMDB Metabolites of Enzymes
Link: http://www.hmdb.ca/metabolites/HMDB54680
Set type: metabolite
Association: protein-metabolite associations by manual literature curation
Measurement: association by literature curation

Genes (34):
- APOA1 (apolipoprotein A1)
- APOA4 (apolipoprotein A4)
- APOA5 (apolipoprotein A5)
- APOB (apolipoprotein B)
- APOC3 (apolipoprotein C3)
- APOE (apolipoprotein E)
- CD36 (CD36 molecule (CD36 blood group))
- CEL (carboxyl ester lipase)
- CES1 (carboxylesterase 1)
- CETP (cholesteryl ester transfer protein)
- CPT1A (carnitine palmitoyltransferase 1A)
- CPT1B (carnitine palmitoyltransferase 1B)
- CPT2 (carnitine palmitoyltransferase 2)
- DGAT1 (diacylglycerol O-acyltransferase 1)
- DGAT2 (diacylglycerol O-acyltransferase 2)
- LIPA (lipase A, lysosomal acid type)
- LIPC (lipase C, hepatic type)
- LIPE (lipase E, hormone sensitive type)
- LIPF (lipase F, gastric type)
- LIPG (lipase G, endothelial type)
- LPL (lipoprotein lipase)
- MGLL (monoglyceride lipase)
- MOGAT1 (monoacylglycerol O-acyltransferase 1)
- MOGAT2 (monoacylglycerol O-acyltransferase 2)
- MOGAT3 (monoacylglycerol O-acyltransferase 3)
- MTTP (microsomal triglyceride transfer protein)
- P4HB (prolyl 4-hydroxylase subunit beta)
- PLB1 (phospholipase B1)
- PNLIP (pancreatic lipase)
- PNLIPRP1 (pancreatic lipase related protein 1)
- PNLIPRP2 (pancreatic lipase related protein 2 (gene/pseudogene))
- PNPLA3 (patatin like domain 3, 1-acylglycerol-3-phosphate O-acyltransferase)
- PNPLA4 (patatin like domain 4, phospholipase and triacylglycerol lipase)
- SLC27A1 (solute carrier family 27 member 1)
